Set: establishment of neuroblast polarity (GO:0045200)
Species: Drosophila melanogaster
Database: FlyEnrichr library GO Biological Process GeneRIF Predicted zscore
Set type: genes predicted for the term from their co-expression with genes already linked to it

Genes (47):
rig, asp, Klp10A, woc, dx, Nup358, Hira, yem, Nup98-96, Nedd4, feo, Capr, mud, Cenp-C, NSD, Scm, mus101, cmet, PolG1, msk, CoRest, Ranbp21, Dcr-1, Rme-8, RhoGEF2,
rictor, rod, Blm, Sym, Mcm2, msps, Khc, Chd1, Gcn2, Uba1, Rtf1, stc, PolD1, vig2, pds5, Rbf, mei-41, pcm, dom, Girdin, Usp5, TppII
